# gastrointestinal carcinoma

Organism: Homo sapiens
Source: Alliance of Genome Resources disease annotations
Evidence codes: IAGP association of genotype and phenotype; IEP expression pattern

A gastrointestinal system cancer that has material basis in epithelial cells.

Associated genes (2):
- NOD2 (nucleotide binding oligomerization domain containing 2): implicated, IAGP PMID:20230816
- GRB7 (growth factor receptor bound protein 7): marker, IEP PMID:16849520

Identifier: DOID:0050922
Synonyms: digestive system carcinoma
Parent terms: is a carcinoma; is a gastrointestinal system cancer
